left/right pattern formation (GO:0060972)
Mus musculus, miEAA, GO Annotations indirect mature

microRNAs (9):
- mmu-miR-24-3p
- mmu-miR-3102-3p
- mmu-miR-297a-5p
- mmu-miR-125b-5p
- mmu-miR-30a-5p
- mmu-miR-145b
- mmu-miR-200b-3p
- mmu-miR-30c-5p
- mmu-miR-9-5p
